Organism: Homo sapiens
Source: Harmonizome dataset PFOCR Pathway Figure Associations 2023
Set type: pathway

Genes (9):
- BMPR2 (bone morphogenetic protein receptor type 2)
- SMAD4 (SMAD family member 4)
- SMAD5 (SMAD family member 5)
- XIAP (X-linked inhibitor of apoptosis)
- SKI (SKI proto-oncogene)
- NLK (nemo like kinase)
- SMAD6 (SMAD family member 6)
- SMAD1 (SMAD family member 1)
- SMAD7 (SMAD family member 7)

Set: PMC2924553__F1
BMP signal transduction (Pathway Figure Optical Character Recognition, )
Study: PMC2924553
Link: https://pfocr.wikipathways.org/figures/PMC2924553__F1.html
